Organism: Homo sapiens
Source: Harmonizome dataset PFOCR Pathway Figure Associations 2024
Set type: pathway
Association: protein-pathway associations extracted from figures in published literature
Measurement: association by literature curation

Genes (8):
CTNNB1 RHEB MTOR BAD MDM2 TSC2 TSC1 PTEN

Gene list: PMC2652403__F1
Signalling through the phosphatidylinositol 3-kinase (PI3K) affects cell growth, apoptosis and cell cycle regulation (Pathway Figure Optical Character Recognition, )
Study: PMC2652403
Link: https://pfocr.wikipathways.org/figures/PMC2652403__F1.html
